TIMP3
Homo sapiens, miEAA, NPInter mature

microRNAs (69):
- hsa-miR-1-3p
- hsa-miR-1197
- hsa-miR-1206
- hsa-miR-1207-3p
- hsa-miR-124-3p
- hsa-miR-1264
- hsa-miR-1272
- hsa-miR-136-5p
- hsa-miR-16-1-3p
- hsa-miR-16-2-3p
- hsa-miR-181a-3p
- hsa-miR-181b-5p
- hsa-miR-181c-3p
- hsa-miR-181d-5p
- hsa-miR-186-3p
- hsa-miR-191-3p
- hsa-miR-206
- hsa-miR-21-3p
- hsa-miR-221-3p
- hsa-miR-222-3p
- hsa-miR-299-3p
- hsa-miR-302a-3p
- hsa-miR-302b-3p
- hsa-miR-302c-3p
- hsa-miR-302d-3p
- hsa-miR-302e
- hsa-miR-30c-2-3p
- hsa-miR-3140-3p
- hsa-miR-3163
- hsa-miR-3182
- hsa-miR-323a-3p
- hsa-miR-338-3p
- hsa-miR-372-3p
- hsa-miR-373-3p
- hsa-miR-374a-3p
- hsa-miR-379-3p
- hsa-miR-412-3p
- hsa-miR-425-3p
- hsa-miR-4262
- hsa-miR-4269
- hsa-miR-4282
- hsa-miR-4311
- hsa-miR-4314
- hsa-miR-433-3p
- hsa-miR-450b-3p
- hsa-miR-452-3p
- hsa-miR-466
- hsa-miR-486-3p
- hsa-miR-491-3p
- hsa-miR-520a-3p
- hsa-miR-520b-3p
- hsa-miR-520c-3p
- hsa-miR-520d-3p
- hsa-miR-520e-3p
- hsa-miR-548p
- hsa-miR-548t-5p
- hsa-miR-549a-3p
- hsa-miR-570-3p
- hsa-miR-577
- hsa-miR-590-3p
- hsa-miR-603
- hsa-miR-613
- hsa-miR-661
- hsa-miR-765
- hsa-miR-887-3p
- hsa-miR-891b
- hsa-miR-922
- hsa-miR-942-5p
- hsa-miR-99b-3p
